Organism: Caenorhabditis elegans
Source: Gene Ontology annotations
Aspect: molecular function
Evidence codes: IBA biological aspect of ancestor

Genes annotated directly (2):
- leo-1 (RNA polymerase-associated protein LEO1): enables, IBA
- rtfo-1 (RNA polymerase-associated protein RTF1 homolog): enables, IBA

GO term: RNA polymerase II C-terminal domain phosphoserine binding
Binding to phosphorylated serine residues in the C-terminal domain of RNA polymerase II.
Identifier: GO:1990269
Synonyms: RNA Pol II C-terminal domain phosphoserine binding; RNAP II C-terminal domain phosphoserine binding
Parent terms: is a phosphoserine residue binding; is a RNA polymerase II C-terminal domain binding
